Gene set: COR-L23
Species: Homo sapiens
Database: Enrichr library DepMap WG CRISPR Screens Broad CellLines 2019
Set type: genes whose CRISPR knockout reduces the fitness of a cancer cell line
Resource: https://depmap.org/

Genes (374):
ABT1, ACAD11, ACOT12, ADAMTS7, ADAT1, AGBL2, AHCYL1, AKR7A3, ANKRD10, ARHGAP23, ARHGEF7, ARL8B, ARMC6, ASCL5, ASPM, ATP1B3, ATP5F1A, B3GNT4, BAG2, BCAN, BICDL2, BRAT1, BSG, C11orf71, C16orf86,
C17orf58, C3orf38, C6orf136, C8orf33, CACNA1G, CALCB, CAMKK2, CAMLG, CAMSAP2, CAND1, CAPN5, CARS2, CASC3, CBLN1, CCR2, CCSER1, CD151, CD2BP2, CDC14B, CDC25B, CDK2AP1, CEP68, CEP85L, CEP97, CHST10,
CMIP, CNPY2, COA3, COL15A1, COMMD10, COP1, COX18, COX4I1, COX4I2, COX6B1, CRAMP1, CRIM1, CTBP2, CTXN1, CUL7, CYP4F11, DCAF10, DDIT4, DDX39A, DDX39B, DDX50, DEFB115, DET1, DGCR8, DGKE,
DNAJC14, DNM1, DPM1, DPPA2, DROSHA, DTX2, DYNC1LI2, E2F1, ECT2L, EFR3A, EGLN1, ELOVL1, EMILIN1, EML6, ENTPD8, ENTR1, EPC1, EPC2, ESRP2, FADS6, FAM153B, FAM174A, FAM220A, FDX1, FDX2,
FIBP, FNDC11, FOLH1, FOXRED1, FRG1, FSAF1, FSIP2, FTMT, GAD1, GALK1, GCSH, GFM2, GGCX, GNAI3, GOLGA6D, GPAM, GPATCH8, GPC2, GPR137, GPR61, GTF2F1, GTF3C3, GTPBP10, H2AC17, H2AC18,
H2BC21, H2BC3, HAX1, HCRTR1, HDAC5, HDGFL1, HMBS, HNRNPA0, HNRNPUL2, HOXD11, HSD11B2, HTATIP2, HYKK, IBA57, IGF2BP3, IGSF3, IMPA2, IPO5, ITGA9, JHY, JPH4, KALRN, KCNT1, KIF20B, KLF10,
KLF7, KMT2D, KRAS, KRT25, KRTAP10-9, KY, LAP3, LCMT1, LCN10, LCN6, LIMD1, LIMS1, LINC02875, LLGL2, LONRF2, LRRC15, LURAP1, LYL1, LZTFL1, MAP3K13, MBD3L2, MCTP1, MED23, MED24, METTL23,
METTL25, MEX3A, MOK, MPP3, MRM2, MRPL1, MRPL22, MRPL23, MRPL30, MRPL37, MRPL44, MRPL47, MRPL58, MRPS2, MTRF1L, MTRFR, MTRNR2L1, MYO15A, MYO1A, NACC1, NAGLU, NANOG, NBPF15, NCOA6, NDUFAF4,
NDUFAF7, NDUFB2, NDUFB3, NDUFB5, NDUFB7, NDUFB9, NDUFS1, NDUFS8, NDUFV1, NDUFV2, NEK5, NFU1, NISCH, NOA1, NOTO, NUP58, OR13C8, OR2C3, OR6B3, OR8K3, OXSM, PABIR1, PAPPA, PCBD2, PCDHB2,
PCDHGA7, PFKFB4, PGAM2, PGGT1B, PIGL, PLEKHG4, POC1B, PODXL, POLG, PPME1, PPP1CC, PPP6R3, PRAMEF14, PRAMEF17, PROCA1, PRODH, PRR7, PRXL2A, PSMF1, PTMA, PTOV1, PTP4A2, PTPRR, RAB10, RABEP1,
RBFOX3, RBIS, RBKS, RBM18, RBM27, RHBDL3, RHOA, RHOF, RMDN1, RMND5A, RNF123, RRAGC, SAA2, SAMD12, SAMD5, SDHAF1, SEMA3F, SETD5, SGPP1, SHISA5, SHPK, SKI, SLC2A1, SLC39A10, SLC39A4,
SLC39A6, SLC4A1, SLC66A1LP, SLC6A6, SLX9, SMAD9, SMIM7, SMPD1, SMURF1, SNAP29, SNRPB2, SNX17, SOX9, SP2, SPAG5, SPAG9, SPPL2C, SSH2, STAMBP, STK40, STRN4, STXBP3, SYNE4, SYVN1, TADA1,
TADA2B, TAF12, TAF5L, TAS2R43, TBC1D2B, TBL1XR1, TEX22, TEX261, TIGD1, TIGD3, TIMM17A, TKFC, TM6SF2, TM9SF2, TMEM178B, TMEM240, TP53BP1, TPRX1, TRIB1, TRIM39, TRIM48, TRIP13, TRIT1, TRNAU1AP, TRNP1,
TRPC4, TSC22D2, TUBB4B, TUFM, TVP23C, UBE2C, UBE2F, UBR3, UCHL5, UCN, UMPS, UNC119B, UQCC6, USE1, USP14, USP17L12, USP18, USP19, USP4, USP6, VPS36, VPS72, VTA1, WAPL, WBP1L,
WDR48, WDR83OS, WDR87, WDTC1, WNT11, WWTR1, YJEFN3, YPEL1, ZBTB7A, ZC3H11A, ZCWPW2, ZDHHC19, ZDHHC22, ZDHHC24, ZFP36L1, ZFTRAF1, ZNF174, ZNF24, ZNF34, ZNF629, ZNF658, ZNF839, ZSWIM7, ZSWIM8
